Cell type: Colonic neuron, Dorsal root ganglia
Species: Mus musculus
Database: CellMarker 2.0
Papers: Single-cell RNAseq reveals seven classes of colonic sensory neuron. Gut 2019 (PMID 29483303)
Tissue: Dorsal root ganglia
Condition: normal

Marker genes (5):
- Ldhb (lactate dehydrogenase B): experiment (PMID 29483303)
- Tafa1 (TAFA chemokine like family member 1): reported as Fam19a1; experiment (PMID 29483303)
- Nefh (neurofilament, heavy polypeptide): experiment (PMID 29483303)
- Spp1 (secreted phosphoprotein 1): experiment (PMID 29483303)
- Necab2 (N-terminal EF-hand calcium binding protein 2): experiment (PMID 29483303)
